Organism: Mus musculus
Source: miEAA, GO Annotations indirect mature

microRNAs (9):
mmu-miR-1894-5p, mmu-miR-3473d, mmu-miR-375-3p, mmu-miR-466d-5p, mmu-miR-466i-5p, mmu-miR-466k, mmu-miR-466l-5p, mmu-miR-505-5p, mmu-miR-674-5p

microRNA set: interleukin-12-mediated signaling pathway (GO:0035722)
